# NFX1 (nuclear transcription factor, X-box binding 1)

Organism: Homo sapiens
Source: ChEA3 tissue library, hematopoietic
Content: genes co-expressed with the factor in samples of this tissue

Co-expressed genes (300):
OR6C1, CTC-311G1.1, ACKR2, ELOCP18, SMG7, AC096553.5, DPEP2, WBP1LP1, RPL36P16, RGS17P1, RP11-210K20.6, RP13-122B23.9, IFT172, CLN5, RP11-312B18.1, ANKRD36P1, HMGN1P19, ENPP7P10, SRD5A1, CBX3P2, POLR3C, CTC-338M12.13, NEPNP, ERVW-1, SPATA6L,
DEFB122, DEFB109D, RP5-966M1.5, RP11-331H13.1, DENND2A, HMCN2, PDCL3P6, RP11-2G1.2, ZNF799, MGAT4C, ALDOAP1, MUC20, ABCC9, CH17-260O16.1, OR6R1P, ADAMTSL3, PAQR3, NDUFA5P12, OPHN1, LDB2, SCD5, LSM8, CCDC122, MYLK3, LDHAL6FP,
NXPE3, RP11-439M15.1, INTU, FCRL5, TPH2, NUDT9, ARK2C, ADAM32, TPTE2P6, NKRF, MC2R, DNAH7, HSFX2, TRAPPC3L, CA5A, MPZL2, NCBP2, KCNV1, CSTPP1, SZT2, GLIPR1L2, NPFFR1, MIPOL1, ASTN2, FFAR4,
CYP26B1, PEX11A, CHP2, PKD1L2, IYD, SCN1A, ZNF221, SHISA9, SSTR2, RPAP2, CNTN5, PDE6A, AP000857.2, FGF13, CXorf38, RP11-361A23.2, ZC3H11D, HMGB3P20, WTIP, REXO1L1P, NTRK3, RPL23AP66, BCRP2, ACOT11, AC131263.1,
SLC25A21, CDH7, RP11-234A1.1, CALY, RP11-492D6.3, FBXW10, TAC4, C4orf36, MKRN4P, NEDD4, RP11-286N22.8, MLPH, DRAXIN, SWT1, PCDHA4, CNDP1, CYP3A5, PLPP2, SH2D3A, SLC52A1, RP11-111M22.2, KIAA1328, CDKL5, SECISBP2L, NF1P2,
CFAP221, RP11-342M1.6, ANKRD30B, PAN2, TCAF1P1, SLC14A2, ASB4, CYP4F11, TEX9, HTN1, EYS, ZBTB8B, WDPCP, DEFB109A, FSIP2, LRRTM4, NOPCHAP1, ZNF670-ZNF695, DSG3, UNC13C, SCN3B, NXF4, STXBP1, KCNH6, CCDC90B,
GOLGA8CP, HNRNPH1P2, KRT24, CTD-2356P16.6, MRPS15P1, MORC4, OPRD1, CCDC30, CYSLTR1, CYP46A1, RP11-424E7.5, DACT3, BMPR1A, FRK, BEND2, FAM197Y6, DISP2, SGCE, ZNF383, ZC3H12D, HNRNPA1P40, FAM228B, DNAJC7, AP002962.1, ALDH7A1,
RP11-749H20.3, ZNF37BP, REDIC1, ZNF626, MARVELD3, AP006285.1, AP006285.2, ZNF471, FER1L4, DENND2C, MRPS17P1, BIRC7, TTYH1, SPTLC3, SLC1A6, NOTO, BPIFB9P, MPV17L, XRCC2, AP4S1, UGT8, PRR13P7, SLC25A3P1, AC010967.1, NDUFA5,
ZNF382, DZIP3, ADAMTS4, RP11-169L17.3, MRPS5, KCNE4, RP11-536C10.3, SAMD5, RAB11FIP4, ZNF519, OLAH, B3GAT1, ZNF37A, GIN1, SULT1B1, EFR3A, IGHVII-30-43, KPNA5, SYTL2, LIPG, KCNC2, GTF2IRD2, KRT8P51, PEX26, NDUFA5P1,
FANCD2OS, RP11-101O6.2, NUP98, RP11-347J14.4, SLC4A8, LHFPL5, MTRFR, NR1I3, DFFA, TRABD2A, L2HGDH, MOCS3, DDHD1, ZNF19, CFAP69, HOGA1, TSLIG3C, SEC14L5, TIGD1, RP11-550I15.1, TPTEP1, FBXO15, RP11-58E21.1, GNRHR2, PGBD2,
PDE4C, TMEM212, KBTBD12, ZFR2, RP11-307A17.2, ZNF556, AC009950.1, TMEM45A, HSPA4L, ABCB5, P2RX5-TAX1BP3, RERG, CRB1, CDH19, HABP2, IRAK1BP1, EFHC1, BRICD5, VTI1A, YWHAQP5, APOLD1, SEPTIN4, CALCB, MALL, ADGRF1,
CHST12, ERBB2, VGLL3, SLC12A8, HSPE1P10, MDS2, TRHDE, POLR1G, KIR3DX1, CHAF1B, GEMIN6, HAP1, KLHL8, SLC13A3, FAM47E, RP11-123G9.1, ZNF470, TMEM231, TOMM20P1, RP11-368M16.3, IZUMO2, TTC7B, IRAG2, ZNF429, SLC35E3
